Organism: Mus musculus
Source: miEAA, GO Annotations indirect mature

microRNAs (33):
- mmu-miR-351-5p
- mmu-miR-128-3p
- mmu-miR-466h-5p
- mmu-miR-717
- mmu-miR-370-3p
- mmu-let-7a-5p
- mmu-miR-125a-5p
- mmu-miR-654-3p
- mmu-miR-696
- mmu-miR-3057-3p
- mmu-miR-669m-5p
- mmu-miR-3074-5p
- mmu-miR-692
- mmu-miR-466j
- mmu-miR-1198-5p
- mmu-miR-425-5p
- mmu-miR-670-5p
- mmu-miR-448-5p
- mmu-miR-5116
- mmu-miR-615-5p
- mmu-let-7e-5p
- mmu-miR-466q
- mmu-miR-362-3p
- mmu-miR-188-3p
- mmu-miR-190b-5p
- mmu-miR-30e-5p
- mmu-miR-190a-5p
- mmu-miR-329-3p
- mmu-let-7c-5p
- mmu-miR-125b-5p
- mmu-miR-26a-5p
- mmu-miR-383-5p
- mmu-miR-466m-5p

microRNA set: regulation of miRNA-mediated gene silencing (GO:0060964)
